PIEZO1-related generalized lymphatic dysplasia with non-immune hydrops fetalis
Homo sapiens, GenCC gene-disease validity submissions

Identifier: MONDO:0035474

Genes (1):
- PIEZO1 (piezo type mechanosensitive ion channel component 1 (Er blood group)): definitive (autosomal recessive, ClinGen) PMID:26001274 PMID:26333996; strong (autosomal recessive, PanelApp Australia) PMID:23695678 PMID:26333996
